Fibroblast growth factor-2 (FGF2)
Therapeutic Target Database, successful target

Gene: FGF2
Synonyms: bFGF; Heparin-binding growth factor 2; HBGF-2; Fibroblast growth factor 2; FGFB; FGF-2; Basic fibroblast growth factor
Class: Growth factor
Function: Acts as a ligand for FGFR1, FGFR2, FGFR3 and FGFR4. Also acts as an integrin ligand which is required for FGF2 signaling. Binds to integrin ITGAV:ITGB3. Plays an important role in the regulation of cell survival, cell division, cell differentiation and cell migration. Functions as a potent mitogen in vitro. Can induce angiogenesis.

Drugs by highest clinical status
Approved: Sucralfate (modulator)
Phase 3: Squalamine (modulator)
Phase 2: DVC1-0101 (modulator); Bemarituzumab (antagonist)
Phase 1: FPA144 (antagonist)
Discontinued in Phase 2: TGP-580 (modulator)
Terminated: RG-8803 (inhibitor)
Investigative: 1,4-Dideoxy-O2-Sulfo-Glucuronic Acid (inhibitor); 1,4-Dideoxy-5-Dehydro-O2-Sulfo-Glucuronic Acid (inhibitor); BIBF100 (inhibitor); N,O6-Disulfo-Glucosamine (inhibitor); 2-Sulfhydryl-Ethanol (inhibitor)
